Organism: Homo sapiens
Source: ChEA3 tissue library, lymphatic
Content: genes co-expressed with the factor in samples of this tissue

Co-expressed genes (300):
RECQL5, DDX51, INPPL1, ATP13A1, ZNF513, HDAC10, CPSF4, ZNF692, DAZAP1, LRSAM1, PYCR2, PRKRIP1, SMYD5, INO80E, MAP3K10, SYMPK, MAPK8IP3, DCAF15, PTOV1, PPP6R2, TRIM11, CLASRP, LRWD1, ZMIZ2, CHTF18,
NPIPB11, DHX37, MEN1, CCDC78, PPP6R1, SRRT, NELFB, IFFO1, PELP1, CLK2, SNRNP70, TAFAZZIN, GRIPAP1, SNX8, FBXO41, TCF3, ATAD3B, TRMT1, RELL2, VAV2, ENTR1, GIGYF1, SCRIB, POLRMT, B4GALT7,
LZTR1, CHERP, TBC1D9B, AP5Z1, CNOT3, IRF3, CCDC154, DUS1L, KLHDC4, RABL6, U2AF2, PPAN, TARBP1, VARS2, ESPNL, FBRSL1, CCDC61, ANAPC2, TTLL3, RNF31, POLM, ARHGEF2, ZNF76, CEP164, CC2D1A,
HAGHL, TRAPPC14, PABPC1L, ZNF707, KMT2B, ULK3, FHIP2B, STAT6, TYSND1, PRCC, SLC2A6, CIZ1, TAF1C, ZBTB48, SLC15A3, TIMM44, SH3GLB2, MBD6, RANBP3, KAT2A, SLC25A22, XAB2, SIN3B, KLHL17, INPP5E,
CSNK1G2, ASIC3, FBRS, PHRF1, CARMIL2, TMEM86B, DPH7, LRCH4, CTBP1, AKAP8L, SCAF1, LMF2, CBLN3, NDOR1, PPP1R12C, NOP2, CXXC1, TBC1D13, CCDC88B, ZNF653, TJAP1, QSOX2, PITPNM1, DNM2, TELO2,
CPSF1, PRR22, KRI1, RANBP10, ZNF444, PABPN1, NFKB2, PTPN23, FAM50A, TMEM259, THOP1, PABIR2, MAN1B1, AMH, ADAMTS13, TPCN1, XRCC3, UPK3BL1, MFSD12, RUSF1, TUBGCP6, ABHD16B, SPOUT1, DHX34, MED25,
PRKD2, INTS11, BAP1, ZNF276, ZNF783, DENND4B, ZNF517, PLXNA3, SCN4A, TRAF4, NSUN5P1, TFEB, LEMD2, FBXL6, ILF3, DUSP8P1, TBC1D10B, ARHGEF1, WDR4, DUX4L27, ACIN1, CNTROB, HSF1, GNG8, TACC3,
EPN1, D2HGDH, SETD1A, SHARPIN, CTPS2, ZGLP1, AKAP17A, SGSM3, GMEB2, FZR1, NSUN5P2, CLCN7, DDX54, DENND6B, RASGRP2, TOR3A, DNAJC4, CIAO3, NSMF, MYPOP, CDK11A, TSC22D4, ARFGAP1, PDE9A, AKAP8,
SH3BP5L, ACAD10, HPCAL1, TRIM28, CDAN1, CDK5RAP3, FUS, NCLN, SH2B1, RNF220, EVI5L, TLE5, FBF1, HDAC6, PAN2, KRABD3, REXO1, RTEL1-TNFRSF6B, RABEP2, RHOT2, HEXD, CMTR1, CCDC106, NADK, RP11-514P8.6,
RAB11FIP3, ALDH16A1, STX4, DUS3L, TUT1, ZNF251, KHDC4, ANKZF1, BTBD2, RBM10, GET4, INF2, RANGAP1, SUGP1, SCNN1D, PCNX3, TBC1D17, TMEM175, NCOA5, ZNF202, GDI1, RXRB, MAP4K2, DDX56, TFAP4,
TAB1, UPF1, DHX38, PARP12, YJEFN3, CARS2, PUS1, ZNF865, PTGES2, SLC10A3, KIFC2, CAPN15, GGT7, PILRB, AC004985.12, PIDD1, SH2B2, HRH3, CTB-50L17.10, UBE2J2, DOT1L, PPIL2, EIF2D, MRPS25, PPP2R3B,
TARS2, SLC12A9, RP11-252A24.8, LETMD1, KCNAB3, ZBTB17, CAD, WDR6, RP11-274B21.4, ACP5, MAP2K2, SAFB, MBD1, RASAL3, CPT1B, AUP1, FBXO46, LSM14B, TCOF1, RNPEPL1, CYB561A3, INO80B, TBKBP1, INTS1, BOP1

Transcription factor: SNAPC4 (small nuclear RNA activating complex polypeptide 4)
